Organism: Homo sapiens
Source: Enrichr library Rummagene transcription factors
Set type: gene sets mined from supplementary tables of open-access papers
Resource: https://rummagene.com/

Genes (186):
ZNF436, ATG9A, BTLA, CHMP4C, TMEM38A, CDC37L1, SERTAD3, DCAF12L2, DENND5A, ERAP1, TF, MCTP2, RAB44, IMPG1, DCUN1D1, ATP2B1, CLOCK, RCC2, EPB41L4B, XKR5, UTP25, CXADR, TRHDE, ALKBH3, ABI2,
POLH, PCDH9, PLPP6, PEDS1, PNISR, ACSL4, RBFA, DCAF8, KIF1B, TLE4, SNX13, CCDC85C, NADK2, SRPRB, IL21R, SLC2A5, OR6B1, SEMA6D, GPR26, MTCL3, CSNK2A3, USP49, SMIM10L2A, INTU, VSNL1,
OR4N5, DBF4, SREBF1, NFIB, TRERF1, TGFA, GPR174, KATNAL1, ARPP19, HOXD11, PGLS, ANKRD33B, RAB9B, HSPA4, KIF5C, CTSC, PSD2, RAB3IP, NCBP2, CX3CR1, POU2F1, GOLGA7, HPCAL4, ADD1, ARHGEF12,
GAB1, LANCL1, NDUFB5, MGST2, TK2, SMAD2, RAP1GAP2, MECR, NUP107, ANAPC16, STAMBPL1, YWHAZ, SH3BGRL2, SIAH1, SEMA3A, TTC13, POLD3, CALML4, PRDM5, PALM2AKAP2, XPNPEP3, MYO6, EPN1, GIT2, ORC4,
GFI1B, NKAIN3, ABHD2, SMIM10, PAK5, PIAS1, NEK6, SPC25, MBNL2, OR14J1, KIAA0408, PDK1, FRMD6, GOT2, RCL1, SULT1B1, SLC35E3, CCDC6, NUPR1, GALNT12, LRRC63, REEP3, MCRIP1, ACOX3, PROK2,
KPNA4, ACER3, GLYCTK, FAM241A, MPDZ, HEMK1, SART3, EIF1, TRIM56, PHACTR2, B3GNT2, GPRC5A, RACGAP1, SPDYE4, PTPRQ, CNR1, SMIM10L2B, CD44, BRCA1, RDH12, PTAR1, RPL13, ZNF398, RGS3, KARS1,
DCAF12L1, UBE2I, IRAG1, CSNK2A1, NCBP2L, CPEB1, FOXP1, MRRF, FAF1, TTC1, DLST, CCDC134, PXMP4, RAD51D, SRP19, BIRC5, PEDS1-UBE2V1, PRKAG3, PPARA, ANKRD34C, CHEK1, IFT140, ANAPC13, CAPZA2, CUL3,
SLMAP, PELI2, STT3A, AAK1, PAK3, TPD52L1, MALT1, CASR, MACROD2, PRDX6, TAOK1

Gene list: PMC9576445-IJG2022-9264555.nxml--Potential Targets Of hsa-miR-15b-5p AND hsa-miR-16-5p NOT hsa-miR-184 NR4A2
Study: PMC9576445
